Organism: Homo sapiens
Source: Orphanet rare diseases and associated genes

Associated genes (1):
- GYG1 (glycogenin 1): disease-causing germline mutation(s) (loss of function), PMID:25272951

Disease: Polyglucosan body myopathy type 2
A rare glycogen storage disease characterized by slowly progressive myopathy with storage of polyglucosan in muscle fibers. Age of onset ranges from childhood to late adulthood. Patients present proximal or proximodistal weakness predominantly of limb-girdle muscles. Variable features include exercise intolerance or myalgia. Serum creatine kinase is normal or mildly elevated. There is usually no overt cardiac involvement.
Identifier: ORPHA:456369
Parent terms: is a Glycogen storage disease; is a Neurometabolic disease; is a Muscular glycogenosis
